HSP90AB1 (Homo sapiens): relations recorded in curated interaction databases (part 2 of 2)

HSP90AB1 interacts with MVP (BioGRID) [PMID 22863883]; MYC (BioGRID) [PMID 29467282, 35013218, 36424410]; MYCBP2 (IntAct/BioGRID) [PMID 21653829]; MYCN (BioGRID) [PMID 35013218]; MYG1 (IntAct/BioGRID/HPRD) [PMID 16263121]; MYH9 (IntAct/BioGRID/HPRD) [PMID 16263121, 22939629, 26496610, 35831314]; MYL12A (IntAct) [PMID 15047060]; MYL6 (IntAct/BioGRID) [PMID 15047060, 22939629]; MYLK2 (IntAct/BioGRID) [PMID 22939624, 31980649]; MYLK3 (IntAct) [PMID 22939624]; MYLK4 (IntAct/BioGRID) [PMID 22939624, 26186194, 28514442, 32707033, 33961781]; MYO19 (IntAct/BioGRID) [PMID 26496610]; MYO3B (IntAct/BioGRID) [PMID 22939624, 32707033]; NAA40 (BioGRID) [PMID 33916271]; NANS (IntAct/BioGRID/HPRD) [PMID 16263121]; NAPA (IntAct) [PMID 28877994]; NAPG (IntAct) [PMID 28877994]; NBR1 (BioGRID) [PMID 33545068]; NCBP1 (IntAct) [PMID 32960270]; NCBP3 (IntAct) [PMID 32960270]; NCF1 (IntAct) [PMID 25910212]; NCF2 (IntAct) [PMID 25910212]; NCKIPSD (BioGRID) [PMID 35831314]; NCL (IntAct) [PMID 15047060]; NDN (IntAct/BioGRID) [PMID 32529326].
HSP90AB1 interacts with NEDD4 (BioGRID) [PMID 35831314]; NEIL3 (BioGRID) [PMID 31980815]; NEK11 (IntAct/BioGRID) [PMID 22939624, 32707033]; NEK2 (BioGRID) [PMID 29863498]; NEK4 (IntAct/BioGRID) [PMID 25798074, 32707033]; NEK8 (IntAct/BioGRID) [PMID 22939624, 32707033]; NEK9 (IntAct) [PMID 22939624]; NELFE (IntAct) [PMID 22579285]; NFIC (IntAct) [PMID 22939624]; NFKB1 (IntAct/BioGRID) [PMID 25241761, 25609649]; NFKBIB (IntAct/BioGRID) [PMID 14743216, 35831314]; NFKBIE (IntAct) [PMID 14743216]; NFRKB (IntAct) [PMID 22939624]; NHLRC1 (IntAct) [PMID 22939624]; NME1 (IntAct/BioGRID) [PMID 31980649]; NOS2 (BioGRID) [PMID 23438482]; NOTCH1 (BioGRID) [PMID 28143869]; NPAS1 (BioGRID) [PMID 33961781]; NPC2 (HPRD) [PMID 14743216]; NPHP4 (IntAct/BioGRID) [PMID 26638075]; NPM1 (IntAct/BioGRID) [PMID 15047060, 23402259]; NPM3 (BioGRID) [PMID 26344197]; NPR2 (IntAct) [PMID 22939624]; NR1H3 (IntAct) [PMID 22939624]; NR1I2 (IntAct) [PMID 22939624].
HSP90AB1 interacts with NR1I3 (IntAct) [PMID 22939624]; NR2C2 (IntAct/BioGRID/HPRD) [PMID 14743216, 22939624, 30463901]; NR3C1 (BioGRID) [PMID 27803151, 35124280]; NR3C2 (IntAct) [PMID 22939624]; NR4A1 (IntAct/BioGRID) [PMID 21900206]; NTRK1 (IntAct/BioGRID) [PMID 22939624, 25921289, 35384245]; NTRK2 (IntAct) [PMID 22939624]; NTRK3 (IntAct) [PMID 22939624]; NUAK2 (IntAct) [PMID 22939624]; NUDC (BioGRID) [PMID 35831314]; NUMA1 (IntAct/BioGRID/HPRD) [PMID 16263121]; NUP107 (BioGRID) [PMID 24927568]; NUP43 (BioGRID) [PMID 26912792]; NUP85 (BioGRID) [PMID 24927568]; NXF1 (BioGRID) [PMID 22658674]; OBSL1 (BioGRID) [PMID 24711643]; OCRL (IntAct) [PMID 25107275]; OGT (BioGRID) [PMID 32994395]; P4HA1 (BioGRID) [PMID 31536960]; P4HB (BioGRID) [PMID 26344197, 35831314]; PAFAH1B1 (IntAct) [PMID 25910212]; PAGE4 (BioGRID) [PMID 32698014]; PAK6 (IntAct) [PMID 22939624]; PAN2 (BioGRID) [PMID 23398456]; PASK (IntAct) [PMID 22939624].
HSP90AB1 interacts with PCBP1 (IntAct/BioGRID) [PMID 26186194, 28514442]; PCDH7 (BioGRID) [PMID 36762613]; PCGF1 (IntAct) [PMID 22939624]; PCGF3 (IntAct) [PMID 22939624]; PCGF6 (IntAct) [PMID 22939624]; PDGFRB (IntAct) [PMID 22939624]; PDIA3 (BioGRID) [PMID 35831314]; PDIK1L (IntAct/BioGRID) [PMID 22939624, 28514442, 32707033, 33961781]; PDK2 (IntAct/BioGRID) [PMID 32707033]; PDK3 (IntAct/BioGRID) [PMID 32707033]; PDK4 (IntAct/BioGRID) [PMID 32707033]; PFDN2 (BioGRID) [PMID 35831314]; PGK1 (IntAct/BioGRID/HPRD) [PMID 16263121]; PGR (IntAct/BioGRID) [PMID 33846359, 36279628]; PHB1 (IntAct/BioGRID) [PMID 15047060, 19725029, 20195357, 27025967]; PHGDH (IntAct) [PMID 28877994]; PHKA1 (BioGRID) [PMID 33961781]; PHKA2 (BioGRID) [PMID 22939629]; PIH1D1 (BioGRID) [PMID 28515276]; PIM1 (IntAct) [PMID 22939624]; PIM2 (IntAct) [PMID 22939624]; PIM3 (IntAct) [PMID 22939624]; PINK1 (IntAct/BioGRID) [PMID 18003639, 22939624, 31300519, 33961781]; PITX2 (IntAct) [PMID 25910212]; PKM (IntAct/BioGRID/HPRD) [PMID 16263121].
HSP90AB1 interacts with PKN1 (IntAct) [PMID 22939624]; PKN2 (IntAct) [PMID 22939624]; PKN3 (IntAct/BioGRID) [PMID 32707033]; PLA2G4A (BioGRID) [PMID 35271311]; PLCG1 (BioGRID) [PMID 35831314]; PLEKHA4 (BioGRID) [PMID 31091453]; PLEKHA7 (IntAct) [PMID 28877994]; PML (BioGRID) [PMID 34795231]; PNPLA5 (BioGRID) [PMID 33961781]; POGK (IntAct) [PMID 22939624]; POLA1 (BioGRID) [PMID 35831314]; POLR1C (BioGRID) [PMID 35271311]; POLR1D (BioGRID) [PMID 35271311]; POT1 (IntAct/BioGRID) [PMID 21044950]; PPARD (IntAct) [PMID 22939624]; PPARG (IntAct) [PMID 20195357]; PPID (IntAct/BioGRID/HPRD) [PMID 15497503, 21146485]; PPIE (BioGRID) [PMID 27684187]; PPM1B (BioGRID) [PMID 37506885]; PPP1R12A (BioGRID) [PMID 35831314]; PPP5C (IntAct/DIP/BioGRID) [PMID 16531226, 21360678, 25036637, 26496610, 27880917, 28330616 and 1 more]; PPP6C (BioGRID) [PMID 27684187]; PPP6R3 (BioGRID) [PMID 22863883]; PPT1 (BioGRID) [PMID 26217791]; PRAG1 (IntAct) [PMID 22939624].
HSP90AB1 interacts with PRC1 (BioGRID) [PMID 31586073]; PRDM1 (IntAct) [PMID 22939624]; PREB (IntAct) [PMID 22939624]; PRIM1 (BioGRID) [PMID 35831314]; PRKAA1 (IntAct/BioGRID) [PMID 22939624, 23455922]; PRKAA2 (IntAct) [PMID 22939624]; PRKAB2 (IntAct) [PMID 24625528]; PRKACA (IntAct/BioGRID) [PMID 23455922]; PRKACB (IntAct/BioGRID) [PMID 22939624, 23455922]; PRKACG (IntAct/BioGRID) [PMID 32707033]; PRKCA (IntAct) [PMID 22939624]; PRKCB (IntAct) [PMID 22939624]; PRKCE (IntAct/BioGRID) [PMID 20353823, 22939624, 31980649]; PRKCG (IntAct/BioGRID) [PMID 22939624, 31980649]; PRKCH (IntAct) [PMID 22939624]; PRKCI (IntAct) [PMID 22939624]; PRKCQ (IntAct) [PMID 22939624]; PRKCZ (IntAct/BioGRID) [PMID 22939624, 29491746]; PRKD1 (IntAct) [PMID 22939624]; PRKD2 (IntAct) [PMID 22939624]; PRKDC (IntAct/BioGRID/HPRD) [PMID 16263121]; PRKG2 (IntAct) [PMID 22939624]; PRKN (IntAct/BioGRID) [PMID 22939624, 24244333, 25959826, 32929329, 35256949, 35509820]; PRKX (IntAct/BioGRID) [PMID 22939624, 32707033]; PRKY (IntAct) [PMID 22939624].
HSP90AB1 interacts with PRMT1 (BioGRID) [PMID 34728620]; PRPF19 (IntAct) [PMID 22939624]; PRPF8 (BioGRID) [PMID 28515276]; PRRC2C (BioGRID) [PMID 35831314]; PSAP (BioGRID) [PMID 35831314]; PSAT1 (IntAct/BioGRID/HPRD) [PMID 16263121]; PSKH1 (IntAct/BioGRID) [PMID 22939624, 32707033]; PSKH2 (IntAct/BioGRID) [PMID 22939624, 26186194, 28514442, 32707033, 33961781]; PSMA2 (BioGRID) [PMID 19193609]; PSMA3 (BioGRID) [PMID 22079093, 30009671]; PSMB5 (IntAct/BioGRID/HPRD) [PMID 16263121]; PSMC2 (BioGRID) [PMID 35831314]; PSMC3 (BioGRID) [PMID 35831314]; PSMC6 (BioGRID) [PMID 35831314]; PSMD1 (IntAct/BioGRID) [PMID 16263121]; PSMD11 (BioGRID) [PMID 35831314]; PSMD12 (BioGRID) [PMID 35831314]; PSMD14 (BioGRID) [PMID 35530310]; PSMD4 (BioGRID) [PMID 27114451]; PTDSS2 (BioGRID) [PMID 35271311]; PTEN (BioGRID) [PMID 21532586, 26561776]; PTGES3 (IntAct/DIP/BioGRID) [PMID 10543959, 17010336, 18285346, 21183720, 21988832, 25036637 and 2 more]; PTK2 (IntAct) [PMID 22939624]; PTK2B (IntAct) [PMID 22939624]; PTK6 (IntAct/BioGRID) [PMID 22939624, 31980649].
HSP90AB1 interacts with PTP4A2 (BioGRID) [PMID 36300783]; PTPN11 (BioGRID) [PMID 35831314]; RAB40A (IntAct) [PMID 22939624]; RACK1 (IntAct) [PMID 15047060]; RAD21 (BioGRID) [PMID 22145905]; RAD23B (BioGRID) [PMID 27114451]; RAF1 (IntAct/BioGRID) [PMID 16330544, 17979178, 22939624, 31980649, 32707033, 34017080 and 3 more]; RAG1 (IntAct) [PMID 22939624]; RAN (IntAct) [PMID 15047060]; RAPSN (IntAct) [PMID 22939624]; RARA (BioGRID) [PMID 23402259]; RB1CC1 (BioGRID) [PMID 34226595]; RBBP8 (BioGRID) [PMID 31636387]; RBM39 (BioGRID) [PMID 28302793]; RBM45 (IntAct/BioGRID) [PMID 26979993]; RBX1 (BioGRID) [PMID 30349055]; RC3H2 (BioGRID) [PMID 30209976]; RCBTB1 (IntAct) [PMID 22939624]; RCBTB2 (IntAct) [PMID 22939624]; RECQL4 (BioGRID) [PMID 29229926]; RELA (IntAct) [PMID 14743216]; RET (IntAct) [PMID 22939624]; REV1 (BioGRID) [PMID 21690293]; RFWD3 (IntAct) [PMID 22939624]; RGS11 (IntAct) [PMID 22939624].
HSP90AB1 interacts with RGS6 (IntAct) [PMID 22939624]; RGS7 (IntAct) [PMID 22939624]; RGS9 (IntAct) [PMID 22939624]; RHOBTB1 (IntAct) [PMID 22939624]; RHOBTB2 (BioGRID) [PMID 26517842]; RIN3 (IntAct/BioGRID) [PMID 32552912]; RIOK1 (BioGRID) [PMID 21081503]; RIPK1 (IntAct) [PMID 14743216, 22939624]; RIPK3 (IntAct) [PMID 14743216]; RIPK4 (BioGRID) [PMID 29435596]; RNF10 (IntAct) [PMID 22939624]; RNF111 (IntAct) [PMID 22939624]; RNF113A (BioGRID) [PMID 35819319]; RNF123 (BioGRID) [PMID 29676528]; RNF19B (IntAct) [PMID 22939624]; RNF31 (BioGRID) [PMID 27545878]; RNF4 (BioGRID) [PMID 29180619]; RNF40 (IntAct) [PMID 22939624]; ROCK1 (IntAct) [PMID 21281639]; ROR2 (IntAct) [PMID 22939624]; RPAP3 (IntAct/DIP/BioGRID) [PMID 17643375, 24794838, 35271311]; RPL10A (BioGRID) [PMID 22939629]; RPL11 (IntAct) [PMID 15047060, 25910212]; RPL14 (BioGRID) [PMID 22939629]; RPL17 (BioGRID) [PMID 22939629].
HSP90AB1 interacts with RPL18 (IntAct) [PMID 15047060]; RPL22 (IntAct) [PMID 15047060]; RPL3 (BioGRID) [PMID 22939629]; RPL30 (BioGRID/HPRD) [PMID 14743216, 35831314]; RPL32 (BioGRID) [PMID 22939629]; RPL4 (BioGRID/HPRD) [PMID 14743216, 35831314]; RPL5 (IntAct/BioGRID/HPRD) [PMID 16263121]; RPL6 (BioGRID/HPRD) [PMID 14743216, 22939629, 35831314]; RPL7 (IntAct/BioGRID/HPRD) [PMID 15047060, 16263121]; RPL7A (IntAct/BioGRID) [PMID 15047060, 22939629]; RPL8 (HPRD) [PMID 14743216]; RPLP0 (IntAct/BioGRID/HPRD) [PMID 15047060, 16263121]; RPLP0P6 (BioGRID) [PMID 22939629]; RPLP1 (IntAct) [PMID 15047060]; RPN1 (IntAct) [PMID 28877994]; RPRD1B (IntAct) [PMID 28877994]; RPS10 (IntAct) [PMID 15047060]; RPS11 (HPRD) [PMID 14743216]; RPS12 (IntAct) [PMID 15047060]; RPS13 (IntAct/HPRD) [PMID 14743216, 15047060]; RPS16 (BioGRID) [PMID 22939629]; RPS18 (IntAct) [PMID 15047060]; RPS19 (IntAct) [PMID 15047060]; RPS2 (BioGRID) [PMID 22939629]; RPS23 (BioGRID) [PMID 22939629].
HSP90AB1 interacts with RPS24 (IntAct) [PMID 15047060]; RPS26 (BioGRID) [PMID 22939629]; RPS27A (BioGRID) [PMID 26344197]; RPS3A (IntAct/BioGRID/HPRD) [PMID 15047060, 16263121]; RPS4X (IntAct/BioGRID/HPRD) [PMID 15047060, 16263121]; RPS6 (IntAct/BioGRID/HPRD) [PMID 16263121, 22939629]; RPS6KA1 (IntAct/BioGRID) [PMID 22939624, 23455922, 31980649]; RPS6KA2 (IntAct) [PMID 22939624]; RPS6KA3 (IntAct/BioGRID) [PMID 22939624, 31980649]; RPS6KA4 (IntAct/BioGRID) [PMID 32707033, 33961781]; RPS6KA5 (IntAct) [PMID 22939624]; RPS6KA6 (IntAct) [PMID 22939624]; RPS6KB1 (IntAct) [PMID 22939624]; RPS6KB2 (BioGRID) [PMID 25324306]; RPS6KC1 (IntAct) [PMID 22939624]; RPS6KL1 (IntAct) [PMID 22939624]; RPS7 (IntAct) [PMID 15047060]; RPS8 (IntAct) [PMID 15047060]; RPS9 (IntAct) [PMID 15047060]; RPSA (IntAct/BioGRID/HPRD) [PMID 15047060, 16263121, 28877994]; RPTOR (BioGRID) [PMID 25940091]; RRBP1 (IntAct/BioGRID) [PMID 28877994, 35831314]; RSPRY1 (IntAct) [PMID 28877994]; RUFY1 (BioGRID) [PMID 36282215]; RUVBL2 (BioGRID) [PMID 35271311].
HSP90AB1 interacts with SAFB (IntAct) [PMID 28877994]; SARS2 (IntAct) [PMID 22939624]; SBK2 (IntAct/BioGRID) [PMID 32707033]; SCARNA22 (BioGRID) [PMID 22751105]; SDC4 (IntAct) [PMID 28877994]; SEC13 (IntAct) [PMID 28877994]; SEC23A (IntAct) [PMID 28877994]; SEC23B (IntAct) [PMID 28877994]; SEC24C (IntAct) [PMID 28877994]; SEH1L (IntAct) [PMID 28877994]; SEMA7A (IntAct) [PMID 28877994]; SENP3 (BioGRID) [PMID 26511642]; SEPHS1 (IntAct) [PMID 28877994]; SEPTIN2 (IntAct) [PMID 28877994]; SEPTIN7 (IntAct) [PMID 28877994]; SERF2 (HPRD) [PMID 16263121]; SERPINB5 (BioGRID) [PMID 16049007]; SERPINH1 (IntAct) [PMID 28877994]; SET (IntAct) [PMID 28877994]; SETD1A (IntAct) [PMID 28877994]; SETDB1 (IntAct) [PMID 22939624]; SF1 (IntAct) [PMID 28877994]; SF3B2 (BioGRID) [PMID 35831314]; SF3B3 (IntAct) [PMID 22939624]; SFPQ (IntAct) [PMID 28877994].
HSP90AB1 interacts with SGF29 (IntAct) [PMID 28877994]; SGK1 (IntAct) [PMID 22939624]; SGK2 (IntAct/BioGRID) [PMID 22939624, 32707033, 33961781]; SGK3 (IntAct) [PMID 22939624]; SGTA (IntAct/BioGRID) [PMID 21988832, 28877994]; SH3GL1 (IntAct) [PMID 28877994]; SH3KBP1 (IntAct) [PMID 28877994]; SH3RF2 (IntAct) [PMID 22939624]; SHC1 (BioGRID) [PMID 19380743]; SHKBP1 (IntAct/BioGRID) [PMID 28877994, 32600329]; SHMT2 (BioGRID) [PMID 31536960]; SIK3 (IntAct/BioGRID) [PMID 32707033]; SIM2 (IntAct) [PMID 22939624]; SIPA1L3 (IntAct) [PMID 28877994]; SIRPA (BioGRID) [PMID 19299420]; SKI (BioGRID) [PMID 25670202]; SKP1 (IntAct) [PMID 18818696]; SKP2 (IntAct) [PMID 22939624]; SLBP (IntAct) [PMID 28877994]; SLC16A11 (IntAct) [PMID 28666119]; SLC25A1 (BioGRID) [PMID 27684187]; SLC2A1 (BioGRID) [PMID 35271311]; SLC33A1 (IntAct/BioGRID) [PMID 26496610]; SLC34A1 (HPRD) [PMID 11099500]; SLC35B2 (BioGRID) [PMID 35271311].
HSP90AB1 interacts with SLC6A4 (BioGRID) [PMID 25202009]; SLFN11 (IntAct) [PMID 22939624]; SMN1 (IntAct) [PMID 28877994]; SMN2 (IntAct) [PMID 28877994]; SMTN (IntAct) [PMID 28877994]; SMYD3 (IntAct/BioGRID) [PMID 26186194, 28514442, 33961781]; SNAI1 (BioGRID) [PMID 29331416]; SND1 (BioGRID) [PMID 31536960]; SNRNP70 (IntAct) [PMID 28877994]; SNRPD1 (BioGRID) [PMID 22939629]; SNW1 (IntAct/BioGRID) [PMID 20467437, 28877994]; SNX9 (IntAct) [PMID 28877994]; SOCS1 (IntAct/BioGRID) [PMID 31980649]; SOCS6 (IntAct) [PMID 22939624]; SOD1 (BioGRID) [PMID 28215707]; SORBS1 (IntAct) [PMID 28877994]; SORBS2 (IntAct) [PMID 28877994]; SOX2 (BioGRID) [PMID 21280222]; SPDL1 (BioGRID) [PMID 30258100]; SPINT1 (IntAct) [PMID 28877994]; SPRTN (BioGRID) [PMID 33567341]; SPSB1 (IntAct) [PMID 22939624]; SPSB3 (IntAct) [PMID 22939624]; SPTAN1 (IntAct/BioGRID/HPRD) [PMID 16263121, 28877994]; SPTBN1 (IntAct) [PMID 28877994].
HSP90AB1 interacts with SQSTM1 (IntAct/BioGRID) [PMID 28877994, 33545068]; SRC (IntAct/BioGRID) [PMID 28215707, 28877994, 31980649, 32707033]; SREBF1 (IntAct) [PMID 22939624]; SRMS (IntAct/BioGRID) [PMID 32707033, 33961781]; SRPK1 (IntAct) [PMID 22939624]; SRPK3 (IntAct) [PMID 22939624]; SRRM2 (IntAct) [PMID 28877994]; SRRT (IntAct) [PMID 28877994]; SRSF1 (IntAct) [PMID 19116412]; SRSF10 (BioGRID) [PMID 34316707]; SSB (BioGRID) [PMID 35831314]; SSR1 (IntAct) [PMID 28877994]; SSR4 (BioGRID) [PMID 26344197]; SSRP1 (IntAct) [PMID 15047060]; STARD13 (BIND/IntAct/HPRD) [PMID 14697242]; STAT1 (IntAct/BioGRID) [PMID 20936779]; STAT2 (IntAct) [PMID 22939624]; STAT3 (HPRD) [PMID 12559950]; STIP1 (IntAct/DIP/BioGRID) [PMID 18285346, 21170051, 22939629, 25036637, 26344197, 28514442 and 3 more]; STK11 (IntAct/BioGRID) [PMID 22939624, 28514442, 32707033, 33961781]; STK25 (IntAct/BioGRID) [PMID 32707033]; STK32A (IntAct/BioGRID) [PMID 32707033]; STK32B (IntAct) [PMID 22939624]; STK32C (IntAct/BioGRID) [PMID 22939624, 32707033]; STK33 (IntAct/BioGRID) [PMID 22451720, 32707033].
HSP90AB1 interacts with STK35 (IntAct/BioGRID) [PMID 28514442, 32707033, 33961781]; STK38 (IntAct) [PMID 22939624]; STK38L (IntAct) [PMID 22939624]; STOML2 (IntAct/BioGRID) [PMID 22939629, 28877994]; STON2 (IntAct) [PMID 28877994]; STUB1 (IntAct/BioGRID) [PMID 16293251, 20618441, 25036637, 32041778, 32401531, 32600329 and 2 more]; STXBP1 (IntAct) [PMID 25910212]; STYK1 (IntAct/BioGRID) [PMID 22939624, 32707033, 35384245]; SUGT1 (IntAct/BioGRID) [PMID 16501598, 18818696]; SUMO2 (BioGRID) [PMID 19394292, 32786267]; SVIL (BioGRID) [PMID 35831314]; SYNCRIP (BioGRID) [PMID 35831314]; SYVN1 (BioGRID) [PMID 34196494]; TAB1 (IntAct/BioGRID/HPRD) [PMID 14743216, 35831314]; TAB2 (HPRD) [PMID 14743216]; TAB3 (HPRD) [PMID 14743216]; TADA2A (IntAct) [PMID 22939624]; TAF10 (BioGRID) [PMID 17643375]; TAF1D (IntAct/BioGRID) [PMID 21900206]; TANK (HPRD) [PMID 14743216]; TAOK3 (IntAct) [PMID 22939624]; TAT (IntAct) [PMID 25910212]; TBCB (BioGRID) [PMID 35831314]; TBK1 (IntAct/BioGRID/HPRD) [PMID 14743216, 22939624, 36114006]; TBKBP1 (HPRD) [PMID 14743216].
HSP90AB1 interacts with TBX22 (IntAct) [PMID 22939624]; TCF25 (IntAct) [PMID 22939624]; TCP1 (IntAct/BioGRID/HPRD) [PMID 16263121]; TEAD2 (IntAct) [PMID 22939624]; TERF1 (IntAct/BioGRID) [PMID 21044950]; TES (BioGRID) [PMID 28378594]; TESK1 (IntAct) [PMID 22939624]; TESK2 (IntAct/BioGRID) [PMID 22939624, 32707033]; TET2 (BioGRID) [PMID 29735542]; TFCP2 (BioGRID) [PMID 31501420]; TFDP3 (IntAct) [PMID 22939624]; THAP4 (IntAct) [PMID 22939624]; TIE1 (IntAct) [PMID 22939624]; TINF2 (IntAct/BioGRID) [PMID 21044950]; TLN1 (BioGRID) [PMID 35831314]; TMEM41B (BioGRID) [PMID 30352685]; TMOD4 (IntAct/BioGRID) [PMID 25036637]; TNFAIP3 (IntAct) [PMID 22939624]; TNIP2 (BioGRID) [PMID 27609421]; TNK1 (IntAct) [PMID 22939624]; TNK2 (IntAct/BioGRID) [PMID 22939624, 28739485, 31980649]; TNNI3K (IntAct/BioGRID) [PMID 22939624, 32707033]; TNNT1 (IntAct/BioGRID) [PMID 21900206]; TNPO1 (IntAct) [PMID 15047060]; TOMM34 (IntAct/BioGRID) [PMID 25036637].
HSP90AB1 interacts with TOMM70 (IntAct) [PMID 34502139]; TP53 (IntAct/BioGRID/HPRD) [PMID 11707401, 22939624, 23443559, 32807901]; TP53RK (IntAct) [PMID 22939624]; TP63 (IntAct/BioGRID) [PMID 20085233]; TPM3 (IntAct/BioGRID/HPRD) [PMID 16263121]; TRADD (IntAct) [PMID 14743216]; TRAF2 (IntAct/BioGRID/HPRD) [PMID 14743216, 25241761, 35831314]; TRAF3IP1 (IntAct/BioGRID) [PMID 20391533]; TRIM10 (IntAct) [PMID 22939624]; TRIM17 (IntAct) [PMID 22939624]; TRIM2 (IntAct) [PMID 22939624]; TRIM21 (BioGRID) [PMID 32051585]; TRIM25 (IntAct/BioGRID) [PMID 22810585, 35831314]; TRIM27 (IntAct) [PMID 27107014]; TRIM31 (BioGRID) [PMID 34650049]; TRIM32 (IntAct) [PMID 22939624]; TRIM36 (IntAct) [PMID 22939624]; TRIM37 (IntAct/BioGRID) [PMID 22939624, 33194618]; TRIM41 (IntAct) [PMID 22939624]; TRIM49 (IntAct) [PMID 22939624]; TRIM56 (IntAct) [PMID 22939624]; TRIM6 (BioGRID) [PMID 31992359]; TRIM67 (BioGRID) [PMID 36215168]; TRIM7 (IntAct) [PMID 22939624]; TRIM73 (IntAct) [PMID 22939624].
HSP90AB1 interacts with TRIM74 (IntAct) [PMID 22939624]; TRIM8 (BioGRID) [PMID 21689689]; TSSK1B (IntAct/BioGRID) [PMID 22939624, 32707033]; TSSK2 (IntAct/BioGRID) [PMID 22939624, 32707033]; TSSK3 (IntAct) [PMID 22939624]; TSSK6 (IntAct/BioGRID/HPRD) [PMID 15870294, 22939624, 32707033, 33961781]; TTC4 (IntAct/BioGRID) [PMID 18320024, 25036637]; TTC9C (BioGRID) [PMID 33961781]; TTI2 (IntAct) [PMID 20801936]; TUBA1A (IntAct/BioGRID) [PMID 15047060, 25036637, 27291054]; TUBA1C (IntAct/BioGRID) [PMID 26496610]; TUBB (IntAct/BioGRID) [PMID 15047060, 26344197]; TUBB3 (IntAct) [PMID 27291054]; TUBB4B (BioGRID) [PMID 35271311]; TUBG1 (IntAct/BioGRID) [PMID 23443559, 26496610]; TUBGCP2 (BioGRID) [PMID 23443559]; TUBGCP3 (BioGRID) [PMID 23443559]; TUFM (BioGRID) [PMID 35831314]; TXLNA (BioGRID) [PMID 35831314]; TXN (BioGRID) [PMID 35831314]; TXNDC5 (BioGRID) [PMID 35831314]; TXNIP (BioGRID) [PMID 27437069]; TXNRD1 (BioGRID) [PMID 35831314]; TYK2 (IntAct) [PMID 22939624]; TYRO3 (IntAct/BioGRID) [PMID 22939624, 35384245].
HSP90AB1 interacts with U2AF2 (BioGRID) [PMID 26641092]; UBA1 (IntAct/BioGRID/HPRD) [PMID 16263121, 35831314]; UBA52 (BioGRID) [PMID 26344197]; UBASH3B (BioGRID) [PMID 19380743]; UBB (IntAct/BioGRID) [PMID 15047060, 26344197]; UBC (BioGRID) [PMID 17550899, 26344197]; UBE2D3 (BioGRID) [PMID 32401531]; UBE2L6 (BioGRID) [PMID 27684187]; UBE2M (BioGRID) [PMID 28581483]; UBE2Q1 (BioGRID) [PMID 35831314]; UBE3A (BioGRID) [PMID 26506232]; UBL4A (BioGRID) [PMID 23246001]; UBQLN2 (BioGRID) [PMID 30442662]; UCHL1 (BioGRID) [PMID 32120844]; UFL1 (BioGRID) [PMID 32807901]; ULK1 (BioGRID) [PMID 36114006]; ULK3 (IntAct/BioGRID) [PMID 32707033]; UNC45A (IntAct/BioGRID) [PMID 18285346, 25036637]; UNC45B (IntAct/BioGRID) [PMID 25036637, 33961781]; UNK (BioGRID) [PMID 25737280]; UPF1 (BioGRID) [PMID 35831314]; UQCRC2 (BioGRID) [PMID 26344197]; USP11 (BioGRID) [PMID 33567341]; USP15 (BioGRID) [PMID 31952546]; USP19 (BioGRID) [PMID 35271311].
HSP90AB1 interacts with USP50 (BioGRID) [PMID 20930503]; VCAM1 (IntAct/BioGRID) [PMID 19738201, 22623428]; VCP (BioGRID) [PMID 23383273, 31536960]; VDAC1 (IntAct) [PMID 15047060]; VDAC2 (IntAct/BioGRID) [PMID 15047060, 31536960]; VDAC3 (IntAct) [PMID 15047060]; VDR (IntAct) [PMID 25910212]; VIM (IntAct) [PMID 15047060]; VIRMA (BioGRID) [PMID 29507755]; VPS18 (IntAct) [PMID 22939624]; VPS41 (IntAct) [PMID 22939624]; WASL (BIND/BioGRID) [PMID 15791211]; WDR5 (BioGRID) [PMID 33022573]; WDR6 (BioGRID) [PMID 35831314]; WDTC1 (BioGRID) [PMID 37689310]; WEE2-AS1 (BioGRID) [PMID 36123327]; WNK4 (IntAct) [PMID 22939624]; WSB2 (IntAct) [PMID 22939624]; WWP1 (IntAct) [PMID 22939624]; WWP2 (BioGRID) [PMID 31048545]; XIAP (BioGRID) [PMID 36243803]; XPO1 (IntAct/BioGRID/HPRD) [PMID 16263121]; XRCC3 (IntAct/BioGRID) [PMID 26496610]; YAF2 (BioGRID) [PMID 27684187]; YAP1 (BioGRID) [PMID 27684187, 31501420].
HSP90AB1 interacts with YBX1 (IntAct) [PMID 15047060]; YES1 (IntAct/BioGRID) [PMID 22939624, 31980649]; YWHAB (IntAct/BioGRID/HPRD) [PMID 15324660, 35831314]; YWHAE (BioGRID) [PMID 20462248, 35831314]; YWHAG (BioGRID) [PMID 35831314]; YWHAH (BioGRID) [PMID 35831314]; YWHAQ (BioGRID) [PMID 35831314]; YWHAZ (IntAct/BioGRID) [PMID 15161933, 35831314]; ZBED4 (IntAct) [PMID 22939624]; ZBTB17 (IntAct) [PMID 22939624]; ZBTB18 (IntAct) [PMID 35800763]; ZBTB20 (IntAct) [PMID 22939624]; ZBTB49 (IntAct) [PMID 22939624]; ZC3H18 (BioGRID) [PMID 29298432]; ZC3H7B (IntAct) [PMID 22939624]; ZFYVE21 (BioGRID) [PMID 20890123]; ZNF215 (IntAct) [PMID 22939624]; ZNF598 (BioGRID) [PMID 28685749]; ZNF74 (IntAct) [PMID 22939624]; ZNF746 (BioGRID) [PMID 25315684]; ZRANB1 (BioGRID) [PMID 35944360].
HSP90AB1 is in a complex with ACTB (CORUM) [PMID 11707406]; ACTN4 (CORUM) [PMID 11707406]; AGO2 (CORUM) [PMID 16357216]; ATG16L1 (CORUM) [PMID 14743216]; AZI2 (CORUM) [PMID 14743216]; CAPN1 (CORUM) [PMID 25575026]; CCAR1 (CORUM) [PMID 14743216]; CCAR2 (CORUM) [PMID 14743216]; CDC37 (IntAct/CORUM) [PMID 14681455, 14743216, 15001580, 16321986, 18359116, 19387550]; CHUK (CORUM) [PMID 14743216]; DICER1 (CORUM) [PMID 16357216]; FBL (CORUM) [PMID 14743216]; FKBP5 (CORUM) [PMID 14743216]; HSP90AA1 (CORUM) [PMID 14743216, 15001580]; HSPA1A (CORUM) [PMID 11707406]; HSPA4 (CORUM) [PMID 14743216]; HSPA8 (CORUM) [PMID 11707406]; IKBKB (CORUM) [PMID 14743216]; IKBKE (CORUM) [PMID 14743216]; IKBKG (CORUM) [PMID 14743216]; ITGB2 (CORUM) [PMID 11707406]; KRAS (CORUM) [PMID 24962213]; KTN1 (CORUM) [PMID 14743216]; LAMA3 (CORUM) [PMID 11707406]; LRRK2 (CORUM) [PMID 16321986, 19196961].
HSP90AB1 is in a complex with MAP2K5 (CORUM) [PMID 14743216]; MAP3K11 (CORUM) [PMID 15001580]; MAP3K14 (CORUM) [PMID 14743216]; MAP3K3 (CORUM) [PMID 14743216]; MAP3K7 (CORUM) [PMID 14743216]; MAPK12 (CORUM) [PMID 24962213]; MARK2 (CORUM) [PMID 14743216]; MPP3 (CORUM) [PMID 11707406]; NFKBIB (CORUM) [PMID 14743216]; P2RX7 (CORUM) [PMID 11707406]; PDRG1 (CORUM) [PMID 14743216]; PFDN2 (CORUM) [PMID 14743216]; PI4KA (CORUM) [PMID 11707406]; PTPRB (CORUM) [PMID 11707406]; RPL30 (CORUM) [PMID 14743216]; RPL4 (CORUM) [PMID 14743216]; RPL6 (CORUM) [PMID 14743216]; RPL8 (CORUM) [PMID 14743216]; RPS11 (CORUM) [PMID 14743216]; RPS13 (CORUM) [PMID 14743216]; STUB1 (CORUM) [PMID 19196961]; SVIL (CORUM) [PMID 11707406]; TAB1 (CORUM) [PMID 14743216]; TAB2 (CORUM) [PMID 14743216]; TAB3 (CORUM) [PMID 14743216].
HSP90AB1 is in a complex with TANK (CORUM) [PMID 14743216]; TARBP2 (CORUM) [PMID 16357216]; TBK1 (CORUM) [PMID 14743216]; TBKBP1 (CORUM) [PMID 14743216]; TRAF2 (CORUM) [PMID 14743216]; TRAF7 (CORUM) [PMID 14743216]; TXLNA (CORUM) [PMID 14743216]; YWHAB (CORUM) [PMID 14743216]; YWHAE (CORUM) [PMID 14743216]; YWHAG (CORUM) [PMID 14743216]; YWHAH (CORUM) [PMID 14743216]; YWHAQ (CORUM) [PMID 14743216]; YWHAZ (CORUM) [PMID 14743216].